Organism: Homo sapiens
Source: ChIP-Atlas target genes
Method: ChIP-seq peaks within 1 kb of the transcription start site, averaged over public experiments; at most 1,000 genes are listed

Genes ranked by mean peak score (1):
- MTRNR2L8 (MT-RNR2 like 8 (pseudogene))

Factor: PCNA (proliferating cell nuclear antigen)
